Gene set: tnfr1
Species: Homo sapiens
Database: Harmonizome dataset GeneRIF Biological Term Annotations
Set type: biological term
Association: gene-biological term associations from literature-supported statements describing functions of genes
Measurement: association by literature curation

Genes (83):
- ADAM17 (ADAM metallopeptidase domain 17)
- AIMP1 (aminoacyl tRNA synthetase complex interacting multifunctional protein 1)
- AKAP1 (A-kinase anchoring protein 1)
- ALG2 (ALG2 alpha-1,3/1,6-mannosyltransferase)
- APP (amyloid beta precursor protein)
- ARFGEF2 (ARF guanine nucleotide exchange factor 2)
- BAG4 (BAG cochaperone 4)
- CASP10 (caspase 10)
- CASP3 (caspase 3)
- CASP7 (caspase 7)
- CASP8 (caspase 8)
- CCL2 (C-C motif chemokine ligand 2)
- CD40 (CD40 molecule)
- CEBPA (CCAAT enhancer binding protein alpha)
- CEBPB (CCAAT enhancer binding protein beta)
- CFLAR (CASP8 and FADD like apoptosis regulator)
- CREB1 (cAMP responsive element binding protein 1)
- DUOX2 (dual oxidase 2)
- ENTR1 (endosome associated trafficking regulator 1)
- ERAP1 (endoplasmic reticulum aminopeptidase 1)
- FADD (Fas associated via death domain)
- FAS (Fas cell surface death receptor)
- FBXO7 (F-box protein 7)
- FGF23 (fibroblast growth factor 23)
- GRB2 (growth factor receptor bound protein 2)
- GRN (granulin precursor)
- HAMP (hepcidin antimicrobial peptide)
- HMOX1 (heme oxygenase 1)
- ICAM1 (intercellular adhesion molecule 1)
- IFNGR1 (interferon gamma receptor 1)
- IGFBP5 (insulin like growth factor binding protein 5)
- IKBKG (inhibitor of nuclear factor kappa B kinase regulatory subunit gamma)
- IL10 (interleukin 10)
- IL17A (interleukin 17A)
- IL6 (interleukin 6)
- IL6R (interleukin 6 receptor)
- ITGA6 (integrin subunit alpha 6)
- ITGB1 (integrin subunit beta 1)
- JAK2 (Janus kinase 2)
- LTA (lymphotoxin alpha)
- MADD (MAP kinase activating death domain)
- MAP3K1 (mitogen-activated protein kinase kinase kinase 1)
- MAP3K2 (mitogen-activated protein kinase kinase kinase 2)
- MAP3K3 (mitogen-activated protein kinase kinase kinase 3)
- MAP3K7 (mitogen-activated protein kinase kinase kinase 7)
- MAP3K8 (mitogen-activated protein kinase kinase kinase 8)
- MAPK8 (mitogen-activated protein kinase 8)
- MMP9 (matrix metallopeptidase 9)
- MUC1 (mucin 1, cell surface associated)
- MYH10 (myosin heavy chain 10)
- NFATC4 (nuclear factor of activated T cells 4)
- NFKB1 (nuclear factor kappa B subunit 1)
- NFKB2 (nuclear factor kappa B subunit 2)
- NUCB2 (nucleobindin 2)
- OPTN (optineurin)
- PARP1 (poly(ADP-ribose) polymerase 1)
- PDCD6IP (programmed cell death 6 interacting protein)
- PRKAR2B (protein kinase cAMP-dependent type II regulatory subunit beta)
- PRKCD (protein kinase C delta)
- PRKCE (protein kinase C epsilon)
- RBMX (RNA binding motif protein X-linked)
- RIPK1 (receptor interacting serine/threonine kinase 1)
- RIPK3 (receptor interacting serine/threonine kinase 3)
- SOS1 (SOS Ras/Rac guanine nucleotide exchange factor 1)
- SOS2 (SOS Ras/Rho guanine nucleotide exchange factor 2)
- SRC (SRC proto-oncogene, non-receptor tyrosine kinase)
- ST6GAL1 (ST6 beta-galactoside alpha-2,6-sialyltransferase 1)
- TICAM1 (TIR domain containing adaptor molecule 1)
- TLR3 (toll like receptor 3)
- TNF (tumor necrosis factor)
- TNFAIP3 (TNF alpha induced protein 3)
- TNFRSF10A (TNF receptor superfamily member 10a)
- TNFRSF10B (TNF receptor superfamily member 10b)
- TNFRSF11B (TNF receptor superfamily member 11b)
- TNFRSF1A (TNF receptor superfamily member 1A)
- TNFRSF1B (TNF receptor superfamily member 1B)
- TNFSF12 (TNF superfamily member 12)
- TNFSF9 (TNF superfamily member 9)
- TRADD (TNFRSF1A associated via death domain)
- TRAP1 (TNF receptor associated protein 1)
- TRPC4 (transient receptor potential cation channel subfamily C member 4)
- TRPC4AP (transient receptor potential cation channel subfamily C member 4 associated protein)
- VCAM1 (vascular cell adhesion molecule 1)
